Organism: Mus musculus
Source: Gene Ontology annotations
Aspect: biological process
Evidence codes: IMP mutant phenotype

Genes annotated directly (13):
- Vps54 (VPS54 GARP complex subunit): involved in, IMP PMID:29890290
- Enpp1 (ectonucleotide pyrophosphatase/phosphodiesterase 1): involved in, IMP PMID:23717624
- Gba1 (glucosylceramidase beta 1): acts upstream of or within, IMP PMID:17954912
- Myd88: acts upstream of or within, IMP PMID:18509511
- Vps13a (vacuolar protein sorting 13A): acts upstream of or within, IMP PMID:37714309
- Nr3c1 (nuclear receptor subfamily 3, group C, member 1): involved in, IMP PMID:29890290
- Mfsd8 (major facilitator superfamily domain containing 8): acts upstream of or within, IMP PMID:27654426
- Ndp (Norrie disease (pseudoglioma) (human)): acts upstream of or within, IMP PMID:29654250
- Naglu (alpha-N-acetylglucosaminidase (Sanfilippo disease IIIB)): acts upstream of or within, IMP PMID:18509511
- Crb1 (crumbs family member 1, photoreceptor morphogenesis associated): acts upstream of or within, IMP (part of glial cell differentiation) PMID:25147295
- Ccdc39 (coiled-coil domain containing 39): acts upstream of or within, IMP PMID:34992132
- Qki (quaking, KH domain containing RNA binding): involved in, IMP PMID:33378678
- Tlr4 (toll-like receptor 4): acts upstream of or within, IMP PMID:18509511

Further genes annotated to more specific terms (6):
- Tlr2 (toll-like receptor 2)
- Itgam (integrin alpha M)
- Tspan2 (tetraspanin 2)
- Csf1r (colony stimulating factor 1 receptor)
- App (amyloid beta precursor protein)
- Nrros (negative regulator of reactive oxygen species)

GO term: microglia differentiation
The process in which a relatively unspecialized cell acquires specialized features of a microglial cell. Microglia are glial cells that act as the immune cells of the central nervous system. They form part of the supporting structure of this system.
Identifier: GO:0014004
Synonyms: microglial cell differentiation
Parent terms: is a glial cell differentiation; is a macrophage differentiation; part of central nervous system development
Child terms with annotated genes: microglia development (6)
